# Cognition Disorders (part 2 of 3)

Organism: Homo sapiens
Source: Harmonizome dataset CTD Gene-Disease Associations
Set type: disease
Association: gene-disease associations by manual literature curation
Measurement: association by literature curation

Genes, continued:
ACP3, MEX3B, MYO6, PSME4, NUP58, SRPX, CYP39A1, SLC66A3, PNPO, SKI, NIF3L1, REST, SLC27A4, DDX39B, RASSF5, ARPP21, RPLP2, EFNA5, UIMC1, PHLDB2, UGT2B4, EMILIN2, CAPN6, CXCL9, AKR1C1,
CYP4B1, TGIF1, AK1, FBXL6, CPEB2, FKBP1B, ABLIM1, HOPX, SYN2, SMAD6, PTPN3, FOXP3, AGPAT3, ARID5B, PLXNA2, COX17, TRPV2, UBE2H, ESM1, RNPEP, DLK1, BST2, HJURP, PHIP, ARTN,
KLHL27, SMYD5, PIF1, DHX30, ABCA2, MLXIP, COL4A4, TRIP11, RGMB, STX16, APOC3, ZWINT, SLC27A2, CAPN1, FAAH, SRD5A1, H1-0, PXMP4, WNT2B, KCNJ16, INPP5D, TTF2, NRXN3, EIF1AX, NDUFA2,
WLS, SLC30A3, CLEC11A, ERMP1, SARAF, SRSF6, ATP9A, PPP2R5A, ARF3, CREB3L3, HNF1B, POU2F2, SNU13, NFKBIZ, RAD51AP1, LHCGR, NRF1, ILF3, PLEKHF1, TIMM10B, RIGI, WWTR1, P4HA2, CRY1, FAM107B,
YWHAG, NFATC1, TST, NCAPH, CAPG, NQO2, FDXR, MAF, CYP26A1, SERPINA1, UGT1A3, CHST8, ADAM12, ANAPC5, PWP2, EPHA5, C8A, MAP6, IL20RB, RIMS2, RNF115, TM2D1, TAF5, BMP2K, TMEM45A,
TK2, AGPAT1, RNF145, ZNF395, NELFA, DEF6, SNRNP70, CPAP, TUB, PNKD, UBE2K, GFI1, PAX2, DEGS2, MOCS1, PKNOX2, PEX2, HMCN1, TMEM268, CDS2, COPE, SPA17, ABR, CARM1, ANO1,
PIP5K1B, TUBGCP3, JPT1, TFAP2C, APOH, NOP56, ARRB2, TBXAS1, TNFSF4, MYO1B, GNG11, SMO, RABGAP1L, UBE2N, SNAP25, SPRY4, FGL1, LY86, CD274, CLIP1, GAS7, CLGN, DTYMK, TSPAN8, ELOVL3,
F10, CCNF, ERRFI1, GATAD2B, MED18, ARHGAP30, P2RX7, AOC1, PRKAA2, CCR7, CPS1, ADCY5, PDP1, CDH17, SIAH2, NANOG, H4C3, DKK3, KCNK1, GULP1, ATP5F1E, APRT, LAMP1, SLC19A2, HACL1,
EIF2S2, PLP2, KLKB1, RPS6KA2, UGP2, NPR1, IQGAP1, PELI1, ELOVL2, RCAN2, PRKDC, HMMR, ACTG1, FBL, PCSK2, GDI1, KCTD15, WFDC1, MFHAS1, AUTS2, MANEA, IPO4, UQCR11, SAR1A, UAP1,
GALNT7, PABPN1, RHPN2, NAA15, SLC39A7, AGTPBP1, HOMER2, GTF3C2, PTP4A3, IDS, SOCS5, TRIOBP, SEM1, PSMB8, NOX1, XPC, CD63, HADHB, CRHBP, WNT3, LRRN1, NADK2, VPS29, PDCD1, GABPB2,
BCAS1, RASIP1, MICALL1, CTRL, P3H3, LCMT2, GSE1, ZMYM6, GCG, EVI2A, VGF, HNRNPA3, CREG1, GAB1, ABHD2, RBM39, KCNQ2, PSMB1, MCAM, SULF2, PSMA2, MX1, PLAGL1, SCHIP1, PBLD,
PSMD14, RNF19B, PDCD2, PIN1, IL32, NPR2, FGF5, INTS6, BORA, RASSF2, WSB2, CRY2, CUL4A, COL4A3, ATP5MG, MED13L, FNTA, MORF4L2, RPL24, HTRA3, SATB2, FANCG, HNRNPA1, CAVIN3, TRAF4,
RPL27A, RBBP8, PSMB4, CIDEA, MTTP, SYT3, HOXA3, VPS53, S100Z, PTK7, SCYL1, TMEM192, TRIM31, SGSM3, TRIM6, ATP10A, WDR47, TRIM26, PRRX2, VPS36, MAP4K5, FNDC3A, SIRT5, OLIG2, CACNA1B,
EPC2, BLZF1, PIGQ, IL15RA, HAP1, AMY2A, CNOT7, ARPC5, LTV1, PELI2, CKS1B, ALPP, IFI35, SEC14L1, SH3BGRL, POLE3, OGDH, ACADVL, CSF3R, AP1S2, RCC1, SESN3, TNFSF9, TIMM8B, GABPA,
SFTPB, HAS2, RBM5, LZTFL1, FLI1, RPLP1, NEAT1, MN1, DDB1, SEMA6A, DNAJC2, COX7A2, RPS16, TLE1, IRF2, CDK9, PDE1A, S100P, TSEN2, PHF20L1, SEC61A1, PINK1, AK3, ASL, SLC10A2,
SP3, LGALS8, CRK, UGT1A4, CAPRIN1, ATP2B2, GLI2, IL16, HNRNPDL, BAZ1A, B2M, UGT1A8, TOP1, BDKRB2, HSD17B7, IL3, IL7R, CMTM5, COX14, MXI1, MPG, ADH5, CLDN7, PSMC3IP, ST3GAL5,
C1S, WNT2, SPRED1, BCL6B, GNA14, CTNND2, UQCRB, GRM4, GRM2, STK38, SP7, PLXNB2, NCF4, BNIP2, TIMM23, SEC63, ITGA2, PTMA, LIPE, EPB41L3, MARS2, RABGEF1, BCOR, POLR3B, TP53BP2,
DDX60, LLGL2, PDCD6, WDFY1, USP32, LDLRAD4, HNRNPH2, SLC49A4, MICB, MS4A6A, NDUFB7, REM2, NAPG, MCU, FBXO2, MYEF2, CLPTM1, FYRD1, AP1M2, TPST2, INPPL1, LIPH, RBBP9, PDE1B, IWS1,
DNMBP, TSPAN3, DOK2, IKBIP, CD55, HAL, RELCH, GCHFR, LY96, CRIP1, CRIP2, RBBP6, SLCO4A1, CASP10, ATP2B4, CCL11, H1-2, COL11A1, BMP6, IL11, CPVL, GLRA2, INO80C, NCLN, CTSZ,
PPID, BMPER, CHCHD10, NUP155, TMED9, REV3L, TBK1, KPNA4, FGF12, CLCF1, TMEM140, SLC3A1, CD163, EPS8L2, RPL41, RBM12, DNM2, GPATCH4, ZMYND8, DUSP3, HAVCR1, PFKM, QSOX1, SLC5A3, CCNC,
CLCN3, EIF1, IRAK2, LAPTM5, ARHGDIB, ELAVL1, PABPC1, IL24, ALDH3A2, F2RL1, ARRDC3, NDEL1, BPNT1, RAPGEF5, PGPEP1, COL27A1, MRPS18A, HEG1, APBA3, KANK4, TMX4, RAB28, TTPAL, RPGR, MYOM1,
CDC37L1, DEPTOR, PRSS12, PPIL4, MIA, TRMT6, GPSM1, SKIC8, SF3B4, YIPF5, IL17A, GSTT2, KIT, CNR2, ECHS1, SCP2, USP15, PCM1, MRPS18B, CYP2R1, CSF2RA, CDCA7L, ME3, PIK3C2A, PELO,
ATP5MF, MAPK8IP1, LRIG1, COX15, KCNJ5, PDLIM3, ENAH, RBM14, E2F5, LACTB2, MAGI1, KIF5B, RPS5, ELOVL1, ACTN1, NRP2, RFC5, PGM1, ATF1, RPLP0, TREX1, COL4A2, LIPA, PPP2R1A, PTGER3,
COX4I1, RCAN1, SPTAN1, KLK3, AGTR1, AZIN1, CHRNA5, EMP3, GRB14, RBPMS, LY6G6C, USP6NL, TEAD3, CAMTA2, HHAT, ZNF385B, STN1, SH3GL1, XPNPEP3, NEUROG3, SEMA5B, HEXIM2, EXOG, HABP4, SLC16A5,
SF3A2, STARD7, USP45, IFT56, SLC7A6OS, TUBA1C, CAMK2G, CHN2, IER5L, PUS1, PMS1, G2E3, MCCC2, IL12RB1, WNT1, GAS2L1, MARK1, HCFC1R1, ERO1B, SLC6A11, SEH1L, PHC3, AMFR, SEMA7A, NRBP2,
TICAM1, SLC38A10, DDX50, CLASP2, MYRIP, CCDC90B, EYA2, MED14, UGT1A5, CEP68, SOX6, TIMM10, PPM1K, CSF3, STX12, GPD1, MTHFR, SHC1, CENPA, CEACAM1, RBM12B, ANKS3, HOTAIR, PCDHB4, PKD2L2,
KYAT1, SLC23A2, NBN, ENDOG, FGFR2, MSN, ILK, PDE4D, UGT1A9, ADAM10, NAT2, NFYA, PSMD8, GALK1, DACT2, STBD1, ALDH1L2, OMD, MGAT2, NRGN, CENPM, NDUFA3, PRKAB2, PAX3, ACVR1C,
HGD, ADAMTS9, NCALD, ACOT4, GAS2, LAMA4, TFF2, COX5A, PYGM, LOXL1, TRAF6, GBE1, EIF4A2, F8, EZH2, LAMC2, SYT4, ZCCHC24, KRIT1, LIN7B, APBB1IP, NANS, LACTB, CD84, PTBP2,
RNF146, IGF2BP2, MAP4K1, FEM1B, FGF4, NDUFB4, STEAP2, SUMF1, PRPF40A, RPL36, RPL30, PRMT7, EGFL7, LRRC8D, BNIP1, SEPTIN7, RBM15, RYR3, TM6SF2, ERBIN, CLDN23, C2CD2, CSN3, ABHD12, ARHGAP10,
ANO3, LEAP2, YPEL3, PRKAR2A, SERINC2, FEN1, CXCR2, BDH2, ACVR2B, NOP58, CYP2J2, EIF3C, MMP11, NEUROD1, IFI6, VAMP2, SIRT3, TINF2, IRF8, GMPS, FRMD4A, PLAC9, USP12, FOXP4, SLC4A8,
FZD10, FCHO2, XAB2, CDC23, ICAM5, DDX54, FBXW2, MRPL53, PLEKHG1, CDX4, SMTNL2, GRID1, PCSK5, FLNA, PRKACA, LOXL2, PLS3, ANG, SPON2, ENPP1, GAS1, PSME1, PIK3CA, MCCC1, PLCD3,
SDCCAG8, ARL1, SLC17A8, PLCL1, GNL3L, CLEC4D, CLIC3, GNG4, TAF1, GDPD1, NAE1, UCHL3, GRM3, GALK2, CHD1L, RNF138, RRP1B, MFAP3L, NAPA, RTN4IP1, ORAI1, EIF5B, GCSH, NME6, SNX9,
MUC2, TRIM13, HTT, GGCX, TUBE1, KBTBD11, ABTB3, CDX2, DMPK, SH3PXD2A, POLR2F, RGS20, SRP9, NUCB1, PRPF38B, PES1, STX1B, HEYL, AK5, PEX11A, AHSG, SMC4, CROT, SSTR2, TPD52,
BCAR1, SOX2, CYB5B, CYP2S1, LAMA3, SPRY2, YBX3, LRP5, NUP153, S100A13, CKLF, AVPI1, CAV3, CASK, TRAF3, ZAP70, HMGN3, TACC1, INA, ANKRD10, TNFSF12, EDEM1, CAMP, GNL3, PASK,
PTPRE, STIL, HEBP2, PLA2G7, BRAF, PAFAH1B1, ITIH3, KIF20B, MUCL1, ZFP41, ATP6V1E2, RFX2, ACBD6, DOC2A, SOX30, TXNDC15, ATF7, BORCS5, PLEKHJ1, YJU2, FOLR1, RBL2, TDG, MLXIPL, NECTIN3,
FOXP2, PSMA7, ASCL1, DBT, TPR, FGF8, CENPU, S100A1, VAMP8, PDLIM2, ARHGEF3, PIGR, COX6B1, ARF4, NDUFAB1, PDE4A, MAP3K14, ZBTB7A, ALG3, COL9A1, GOLGB1, HELZ, PHF7, EDA2R, STT3B,
CUEDC1, SOWAHA, FRS2, ALG9, TSN, FAM117A, POFUT2, HOXB1, SSH2, PPP2R3C, HAPLN4, TGFBRAP1, HBS1L, ZDHHC5, TMEM144, DOLK, PPM1L, MRAP2, SEMA4F, BEX1, DCX, CBLL1, OAZ1, ITM2C, FIS1,
AP3M1, PLXNC1, SPTBN2, UFM1, STARD13, LAT2, AMPD2, EYA4, CCDC86, NDUFB3, FAM110B, PLXNA3, TCEAL8, SPR, BIRC6, RAB12, RCBTB2, DNER, AKAP10, ADAMTS2, NETO2, RNF213, RAB15, NPHP1, PAK6,
RPS6KC1, TRMT1, SMC6, KIFAP3, STRN3, SRP72, DOK4, PHF14, PANK3, RAG1, XRCC3, CCL22, AK2, ALDH6A1, BACH1, CCN5, P2RY2, ACOT1, ATG5, ZNF777, UFD1, N4BP2L1, ITSN1, WDHD1, PPP1R3B,
PSEN2, CCT7, IFITM2, CCR4, LAMA2, SELL, RPL22, LAMB3, ADK, PHACTR2, PTPN14, FANCL, EPHA7, MXRA8, TRAK2, SNCB, AP2B1, STAMBPL1, ARHGAP24, ME2, SLC30A10, MTRR, PADI2, TFCP2L1, GIT2,
APCDD1, DNAJC1, SH3BGRL3, CRLS1, IFT25, ATP6V0E2, AP2M1, ZSWIM6, ST3GAL2, LAP3, BCO2, PTPN1, KIF11, ORM2, CCKBR, COQ8A, ASF1B, TLR3, PPP3CB, KCNA5, SLC4A2, CHRNA2, ACADSB, SSR1, JMJD6,
EXOSC2, MEST, SLC38A4, CRYL1, CACNA1D, SON, ACOT7, DDX3X, SPC24, SUCLG2, KRR1, SNRPD2, CRCP, BCL2L12, ANKMY2, GRIN3A, TMEM134, SNAPC3, CPA5, TMEM64, SYN3, CHMP2A, LY75, AP4E1, ZC3H3,
PITX3, DHX33, SLC43A2, GTPBP3, RAB26, FBXW5, DCTD, CCDC85A, SBNO2, HGS, CTR9, ELL, FGD6, SLC5A9, CNTFR, MPPED2, TBC1D7, SHPRH, TMPRSS3, SEMA4B, PUS10, MAN1C1, PSMB3, CKAP2, ST6GAL1,
IER2, ISG20, TMEM97, PYCARD, GAST, TCOF1, TMC5, PSMD13, KIFC3, AMOTL2, SCAF11, ZHX2, GABRP, PCF11, CDH8, MXD4, NSFL1C, TLN1, STRBP, GRIN2D, ACIN1, CHGB, SBNO1, PRODH2, QPRT,
PLPPR1, RALGPS2, CYB561, TNPO1, GOLM1, GCA, KIF5A, PLEKHA2, EEF1A2, PDGFC, PSMD4, GLB1, MAPK12, TCN2, GGH, PFKFB4, LTBR, MTHFD1L, NPPC, CDH3, SYNJ2, SMARCA2, SACS, SAA2, PPP2R2A,
ITGA10, CAMK2N2, PIGB, DDX49, MVB12A, GRID2, TUBGCP4, ACTG2, ALDH7A1, ANLN, NID2, NRCAM, MAP4, SNX10, TCF3, BAAT, SDCBP, CACNA1A, AZGP1, RPS15, IRF6, RSRP1, CCR3, BLNK, TYROBP,
LRRC1, TSR1, SNCAIP, VWA1, GRTP1, PICK1, SLF1, CD8B, PTPN9, CBR4, GPRASP1, OIT3, NUDCD2, FAM89A, SYNGR3, SH3RF3, CANT1, OSBPL5, UTP15, ACVR1B, ZDHHC7, TRIM35, GOLGA5, MIR222, TANC2,
APC2, TRHDE, POLR2L, DLK2, SCAMP2, PHF10, TIPARP, PTGR1, PDSS1, MEIS1, BCL2L13, NUDC, TNKS2, PLPBP, ARL3, AEBP1, ERCC2, SMAD9, CRABP2, FZD6, PPFIBP2, PSMA4, FAF1, PFKFB2, RTP4,
MYL6, ETV1, CEP57, GNAL, LARP6, STC1, UBA7, CAMK1D, TOMM70, CCT8, SLC30A2, TAOK3, PEX19, FASTKD4, SEC23A, HEATR1, HPCAL4, ZCCHC7, HECA, SCARA5, RRAGC, PTPRF, FAABTP, MYH14, APOBEC1,
HEBP1, NAIP, NUCB2, CSK, KAT6B, SCAMP5, TAPBP, SEMA4D, ITGAL, FANCA, ADAM8, SLC13A2, FBXO30, DFFB, MMD, ABCD3, HMGA2, TSC2, ABCF1, TACSTD2, BDKRB1, RXRG, HSPA6, RPL12, IFT88,
SAMD4A, KCNA3, MMAB, ADIPOR1, CDH22, CHSY1, HDLBP, RHBDF1, ATL2, EPSTI1, CENPH, PEG3, CD2BP2, PATJ, CHTF18, SEPTIN4, PCOLCE2, KHDRBS1, RRAGD, CCNT2, TSPAN5, HR, NEBL, AHRR, TGM1,
VEGFC, LRP8, PRIM2, CBX5, ATAD2, ARNT2, HDAC4, LAMP3, ITIH4, SGO1, CDKN2D, IMPA2, DLC1, WNT6, CFDP1, HNRNPL, RSF1, MIR15A, TMEM135, NSD3, ITGBL1, PHC2, KANK2, PAFAH1B2, SMG1,
MYO9A, CHML, CYSTM1, PMF1, HDHD2, OSBPL7, BICC1, RTN3, FIP1L1, PRMT6, NPM3, SLC22A15, DIPK1A, CLTA, RBM34, HYI, POLR2E, SUPT3H, FAU, XRN2, ARMC10, WBP1L, PYROXD2, TMEM40, USP43,
ACER3, ADAM1A, ADIRF, PNMA2, KCNC4, NUP188, ZFPL1, NOP2, POLDIP3, PCIF1, CORO2B, DUS3L, KLF16, ZSWIM4, GRAMD1A, PLK3, ZMAT3, NFIA, TRAM1L1, ANGEL1, MRGBP, ANO7, MLLT1, RGS8, CTRB1,
RNF128, RNASET2, ERCC3, HNRNPD, HNRNPF, FXN, QDPR, MEN1, PKD2, TOB2, TRIM22, EXOSC4, RHBDF2, HLA-DMA, FARS2, CNDP2, GNAZ, SGO2, CIT, PLEKHB1, ATP8A1, SUV39H2, DEDD, COL4A6, FEZ1,
SUB1, MFSD2A, ACP1, SH2B3, PHLDB1, TBC1D8, GSDME, LGMN, SDS, RPS27, ALDH3B1, RPL7, HDAC5, ALDH18A1, IFIH1, NR2F6, SFXN1, E2F7, DTL, RPL10, RPS3, ABL1, TPX2, GJC2, TMEM165,
PHAX, FBXO11, ACSS2, PPP1R13L, MRPS2, FRYL, CTSF, ETFRF1, PPIB, PPHLN1, TGFB1I1, MRPL15, NASP, HKDC1, GLOD4, AKIRIN2, OCRL, MRPS26, RASGEF1B, NIFK, FADS3, FER, GPAT4, RNF149, WRN,
OTX1, TWIST1, RNF38, NRXN1, AGFG2, DLL4, PARP12, EPS8, SPRR1A, SSTR4, MICALL2, RUNDC3A, PKP3, KLRK1, QTRT1, IYD, ARHGEF5, CDH6, ZNF503, MED27, MICAL1, MLLT6, PTPRK, GFUS, HAPLN2,
CCDC92, RABEP1, HSPB6, SART3, TMEM41B, METTL6, BHLHE41, RUNX1, TMEM163, TIAL1, EOMES, DNPH1, ZFHX4, PTPRZ1, NDUFA13, PPP2R1B, HSPB7, ABHD1, DDX1, TYK2, CHRM5, MXD3, DNAJB5, MMP15, CD3G,
RAB23, ATP1B2, EML4, CNN2, PKP4, PEMT, ADAMTS4, DNAJC9, LTBP2, MOCOS, MPDZ, KDM4B, FAIM, RIPK4, CLYBL, RNF43, PML, CRAT, CALU, FSHR, CH25H, OGA, EIF3B, PTMS, CLDN5,
CDK7, TBL1XR1, SLC25A5, LRRC27, OBSCN, SNAPC4, SPIRE2, EPYC, CPO, MCF2, BCAP31, SNX19, B3GALT6, SOX12, CCDC124, LSM12, TYW3, HS1BP3, IL6ST, PDK3, RASA3, NMI, RBM24, SH3GLB1, DAB1,
SMAD5, ARHGAP22, PAFAH1B3, CELSR2, ATP6V0D2, AGPAT2, WDR26, GMPPB, RETREG1, NPTX1, TRA2B, CRIM1, PGAP2, TNFSF13, PLXDC2, CELF1, BAZ1B, SRI, PTPRR, OAS2, GPM6B, SEPHS1, ASRGL1, RLIM, PARVA,
ACSS3, MPHOSPH9, SEC14L4, SCFD1, SNTA1, BRD7, ACBD5, IGSF11, PUM1, ADAM22, GTF2A2, KLHL29, CREB3, IFT57, ACAD8, SETD6, FGF6, USP53, RCHY1, CDH7, SCAND1, SF3B3, CIAPIN1, PRSS16, PAK1IP1,
KCNT1, TCF25, AIMP2, HSPA12A, STMN3, HPS1, CDCA7, CRISPLD2, HSD17B6, OTC, LPO, ELL2, ANK3, LASP1, NR1H4, NPM1, AGXT, STAT5B, DMBT1, ANKRD37, FGF10, IL10RA, TTC3, CCT3, NR1H2,
HEY1, PTPN12, GCNT3, MEIS2, USP9X, GTF2H1, LHX2, DOCK8, TMED5, KNL1, KPNA3, TRIM28, FGF18, PMS2, EIF4EBP2, MAP3K4, TLN2, TIE1, COL15A1, ANKRD11, SMURF2, EVL, ELK3, WFS1, SERPINA10,
NDUFS5, TRIO, HAT1, USP7, HAO1, CHRNA3, KRT10, IRF1, CHST6, BHLHA15, NUP107, CRYZL1, ADAP2, SLC25A32, KCMF1, RNF125, PHF3, CERK, SNED1, NEDD1, PCMT1, LAIR1, LUC7L, TAGLN3, NOP53,
DHX15, CERS5, STON2, MYF5, PDCD11, VAPB, ESCO1, PHYHD1, ZC3H8, GALNT11, SPTLC3, SLC66A1, MST1R, PGM5, FARSA, TXNDC17, HACD2, HACD4, ITGB1BP1, SRP68, RAB2A, ARSG, GABRA3, APEX2, NIBAN2,
PRELP, SOX7, RPL22L1, SRPX2, GUCA1A, NUBPL, VASH1, L2HGDH, RBM47, PBRM1, METTL3, TEX261, FASTKD2, PPP2R2C, LDB2, RCAN3, IL15, INCENP, RRAS2, SMARCA4, BCORL1, PPIE, MAP3K13, CRYBB1, MRPS24,
LMTK2, DOHH, EXOC7, FBXW9, SHC2, FOXI1, SLC26A6, MAD2L1BP, GPSM3, OPA1, CHST9, CIP2A, PSMD11, CTCF, ABTB2, DNAJC10, FHDC1, RSPRY1, FAF2, JMJD1C, VIPR1, ACAD9, POLR1B, TIMM9, CSNK1E,
TDRD7, GNAT1, NDUFS3, PTER, LTBP4, DAD1, FRMD4B, SH3BP5, ZNF608, HEY2, ZC3HAV1, LLPH, MDGA2, ICA1L, C14orf132, CCZ1, KLRF1, SOHLH1, HSPA4L, SDC2, EXO1, CTNNA1, ESD, LXN, CELF2,
RETSAT, SLC25A10, PGRMC1, TNFAIP6, NEK2, SYT1, RIN2, BEX3, PAQR9, RBM25, AARS1, RPS24, ARPP19, MAN2A1, EBF1, SULT2B1, ACSM3, LPXN, NUP88, ANK1, SCN8A, BCAT2, GOSR2, CDC45, NME7,
DCBLD2, PCYOX1, MAL2, LRBA, PLEKHA6, MYOG, GPM6A, TAF9B, DPP3, MYO5B, FAM13A, GIPC2, CSHL1, ADAM15, KLHDC3, EEIG2, DYNLT3, STIM1, LIN7C, UBL3, NSG1, DENR, DKK2, GRM7, FAM110C,
VRK2, NRAP, RAB1A, PRMT5, SCG3, PLVAP, OAS3, S1PR5, ECI2, CEMIP2, OPCML, STK24, MIS18BP1, HIF1AN, STYX, PSMD12, CEL, H2AZ1, SERPIND1, SFTPC, FANCD2, CNN3, KMT2A, SORL1, HOXA1,
ERCC5, MED1, AKR1C4, TXNRD2, TPT1, SLC25A33, LIMCH1, CTBP2, IL13RA2, PRRX1, SLIT3, NPL, RASSF4, AMD1, HEXA, WNK1, LBR, NEU1, SLBP, PPP1R1A, TENT5A, OSBPL1A, HIBCH, SRF, KLF11,
PYCR1, NARS1, TRIM63, ACMSD, SNRK, RAI14, CAPSL, MRPS17, TRAPPC3, RELT, DNTT, TMEM69, ERICH1, SLITRK5, CDC26, RPP21, HIC2, ADAT1, PFDN1, PSENEN, ZBTB45, TM4SF5, CELF4, PIGN, MDP1,
IMMP1L, JAGN1, GNPDA2, LENG8, PDIK1L, ACTL6A, UTF1, CWF19L2, APH1A, CDC42EP1, OSR1, RIN1, NOTCH4, BLOC1S6, LIAS, CTSA, MTPN, PDHX, MAGOH, HNRNPM, EMX2, DGCR8, GATAD2A, SPG7, ECE2,
PITPNB, SLTM, PLEKHH1, MMP17, GTF2A1, CLN3, NRG4, IRX1, HACD3, MTHFD2L, TMEM39A, SPEG, SHISA5, CCT4, PPTC7, INTU, PID1, MIR146A, ZNF207, BYSL, UHMK1, RBM17, ENPP5, RCOR1, COL10A1,
FPGS, NAV1, SLC12A8, ATP5PB, GMPR, CELA2A, HIVEP3, RAB3C, ST6GALNAC4, GBP6, WT1, SLC4A4, ACOX2, FOXA1, AMBP, LAMA5, SULT1B1, EPHA1, PPP1R14A, CRHR2, DNAJC12, CALCRL, CTNND1, ARL4D, CD34,
FXYD2, ASGR1, FETUB, KALRN, RALGDS, CFI, ITGB6, H3-3B, DNAJB6, SLC37A4, TNFAIP8, RPS6KA1, PSMC2, CSRP2, MTF1, GNMT, RXRB, PON2, CDC42EP5, ADCY1, GLT8D1, SIPA1L1, PPFIA4, SLC35F2, TPD52L2,
MOBP, TMEM33, GALNS, PHF6, TMEFF2, CEBPZ, CBX6, DVL2, DNA2, CHAC2, RAB8A, C4BPB, SLC25A29, TMEM184C, GRM8, LHX6, ARID5A, LARP7, ASCC3, LRPPRC, TTL, DET1, SLC25A45, SPINK5, SPSB4,
CUL4B, AKT1S1, SPOCK1, CD5, SRR, AKAP8, PTGFRN, BICD2, CALCR, PHKA2, IL27RA, ORC6, SPAG4, PHTF1, SH3BP2, COMMD3, BCAM, FBXO45, SNCG, LHFPL4, EME2, SIT1, CSTA, SYPL1, BRD2,
PIANP, RALA, DDAH2, CD3D, HIBADH, CA1, SSTR3, GPR137B, KPTN, TM4SF4, SLC6A7, GJA4, PAK3, BBX, C6, WNT9B, TNIK, DECR2, YAP1, SPATA3, BICRAL, NELFB, SDK2, LONRF2, PCDHB7,
ZNF326, ADRA1D, EFEMP1, MITF, SLC5A1, MIR638, BOC, TRNP1, ZW10, MPHOSPH10, LHX9, ARL6, DCTN2, PATL1, SNW1, VTI1B, TIGD2, PALM, MRPL39, NOC2L, RASL12, ATL3, TAFA5, ARL6IP4, LDAF1,
BOLA1, GET3, PFDN2, LEFTY2, VPS8, LIN37, YLPM1, FREM2, DOLPP1, PPP1R9B, SEMA6C, MED24, CCDC116, PRR3, BARX2, RNF181, USP42, PIP5K1C, BTBD7, TP63, ITGA4, CA3, CXCL11, CADPS2, SHANK2,
PDPN, CARHSP1, EGR4, RANGAP1, SLC6A12, DLL1, NTSR1, KIF1A, C2, LPIN2, PTCH2, VPS13B, GHITM, PGLS, GPR146, CKMT2, MXRA7, FGFR1OP2, ATRNL1, CSRNP2, XK, CKAP5, RBCK1, STK38L, AP3M2,
PREPL, CHN1, HSPB2, SLC24A3, PDGFD, PDE8A, ELL3, FEM1C, EPHB3, HSPBAP1, CHD4, AGFG1, MCOLN2, SNRNP25, SAMM50, PARM1, LILRB4, CCDC68, PDZD2, AIG1, TRIM14, PLIN5, CCDC88A, RCOR3, SAC3D1,
TNFSF13B, RHOBTB2, GAPDHS, MIB1, RANBP2, TLCD4, TAF15, TSPAN2, CCNL2, FMO4, SP110, BANP, PDXK, GTSE1, OIP5, HPGDS, SLC12A4, TMED2, EEF1D, B4GALT1, TYRO3, RHBG, F13A1, TPMT, CABLES1,
ADHFE1, MERTK, HLF, TLR1, SLC12A3, ZYX, ARHGAP18, FBP1, CDCA2, PDZK1, PIK3CD, ZNRD2, POU4F1, SUPV3L1, NKX6-2, RHBDD3, FOXRED1, GARNL3, WNT7B, TMEM130, TBC1D17, SAP30BP, DAZL, TMEM132A, LRRC49,
APBA1, NDUFA11, B4GALT7, MIS12, RPE, MSL1, PHF5A, CLCN6, ILKAP, GPRIN3, ORAI3, MED11, EBAG9, PPFIA3, ELMO3, ATXN7L2, UPK3A, RC3H2, COXFA4L3, ARL8A, RPL7L1, L3MBTL2, TRIM39, RGMA, AK7,
XPO4, HS6ST2, P2RY14, HCLS1, RCOR2, OTUD7B, PSMD2, LIG4, CDON, BAG6, IRF2BP2, SOBP, GNB3, CDKAL1, GNG12, MAD1L1, KMT2C, SOX13, PPP1R9A, PRICKLE2, FGD1, FPR1, BBS9, PCBP2, FKBP3,
TSPAN12, MRPL13, NUS1, OAZ2, GAB2, VIL1, APPL2, SLC25A24, RNF34, SFXN3, NIP7, GLCE, UNC13B, GOLGA2, TOX, PCMTD1, GPCPD1, TACR1, UBA52, ACBD3, CCNH, SGK2, GALE, ACTR3, FTCD,
TYRP1, SLC15A2, PZP, NRTN, SLC26A2, AJUBA, SLC67A1, CDC7, CCR6, KCND2, SULT1E1, LMX1A, BICRA, CXCR6, SUGP1, NCCRP1, TMEM170B, COMMD6, DNAAF10, FBXO43, ZBTB8B, TMEM86B, NEUROG2, C11orf52, LINC00261,
PC, PAM, PRKG1, CES3, BSCL2, UBE2D3, CAVIN2, LSR, CLCA1, C1R, PTPRG, TLR7, RECQL4, ADCY3, CPLX2, UBA5, ABCB9, MRPL19, PCDH18, NRIP3, AHCTF1, RSL1D1, ATP6V0A1, GABRE, ARPC4,
CCNI, GNB5, SPINT1, NELFE, TPH1, IFT80, CDK14, NKTR, MTA1, MTAP, ECHDC1, COXFA4, WASF2, SNAP29, PPP4R3B, ADH1B, RALGAPA1, USF2, TMTC4, PEX3, BICD1, UGT2A3, CERT1, KCNAB2, B4GALT6,
LRR1, CCR9, PHTF2, UXS1, SMPX, HIP1R, LDB3, POLG2, YPEL2, TYR, NCAN, DPH2, PLA2G12B, RWDD2A, STIM2, SAMD9, MRPL11, IRGM, ARPC5L, TMEM62, SALL2, AAMDC, B4GALT4, SLC7A4, PPP4R4,
PLA2G10, SLC2A10, NUDT15, KCNE4, EHBP1L1, VPS26A, MGARP, ARHGEF10, SCAF4, SFXN5, CEP152, DDN, ISG20L2, LNX2, HPDL, ENOPH1, FGD5, GGNBP2, SLC6A19, TIMM17B, OLAH, UROC1, MAK16, COG3, CNOT3,
GTF2E2, SLC35A3, PXDC1, POP5, MRPS33, TAF10, BNC1, CC2D1B, USP8, ADH4, PTGER2, RIF1, VAV3, ACY1, ANP32E, NOG, FZD4, IL10RB, EI24, TOMM20, ATP2A1, BCR, TJP2, ALS2, HES6,
SLCO3A1, COX7C, CGREF1, ADRA1A, FKBP10, GBX2, SULT1D1P, CLINT1, SLC7A1, SPART, ALDH1B1, IGSF6, DYNLL2, AGXT2, CD5L, DDHD1, TMCC1, KPNA1, TAF9, SNN, RUFY3, UCHL5, NPEPPS, DCAF11, EZH1,
SP4, LPGAT1, SLC39A11, ERC2, HIPK1, LONRF3, CD69, PSCA, SLC16A4, SNRPA1, SEPTIN9, TRIAP1, HDHD3, PPP1R15B, PITPNM1, SLC25A19, CRLF1, ISOC1, STXBP6, TLR5, BAZ2B, SAA4, CARMIL1, GPHN, JADE1,
ACER2, VMP1, INMT, NSD2, USP14, HCK, SCPEP1, SVIL, PPP2R2B, HTATIP2, PAPSS2, DMRTC2, BTNL8, KCNK7, SERF2, POGK, NTN1, ZNF148, POLR3D, UGT8, CST8, GAL3ST1, DMTN, PRR15L, DLG2,
TNRC18, BCAS2, MCRS1, RIOK1, IL18BP, TPH2, HAND1, GORASP2, HAVCR2, HTR5A, ADCK2, OGDHL, MED28, DNM3, DNAJC6, TENT4A, POMP, CBLN1, SLAMF9, ORC2, C2CD5, MMD2, STRN4, GATA5, IK,
NFASC, ERGIC1, WDR11, PCDH10, ALKBH7, THNSL1, COQ4, PACC1, FCF1, ARFGEF3, PIN4, DAZAP1, TCF15, SLC44A3, NUDT6, AVEN, HEATR3, MAPKAP1, ASPNAT, CTDSPL2, ADPRS, CPEB3, CFP, VPS13A, GAS2L3,
TESC, ACTN2, EEIG1, DPH5, TLE5, SMARCC1, FCHSD2, SOSTDC1, LRRN3, INPP4B, ABL2, PTRH1, ADNP, HSPB3, EIF4E2, PRPF8, KANK1, SP100, SNX16, UPP2, IGF2BP3, CACNB3, CORO1C, MIDN, TFB1M,
FABP6, GABRA5, SLC15A4, AFAP1, EPC1, TMF1, HYAL1, SEC23B, SUV39H1, EHD2, METRNL, ZCCHC2, DNMT3L, PGC, SPATA20, RPN1, RPL28, CNP, RAD17, APH1B, ITGA7, PLA2G6, RIOK3, PLAAT3, MFAP4,
FGL2, SLC16A10, CLDN2, PLCB4, ID4, HSDL2, DMRTA2, EMILIN3, AUP1, FAM193B, TPSG1, CRTAC1, NAF1, AP4B1, GBA3, TULP1, NRBP1, HECW1, FOXO6, HMG20B, STX4, SLC22A13, KBTBD6, AP4S1, KHNYN,
INTS13, NUP42, BCDIN3D, CNOT10, STARD3NL, APOO, PSMB6, RIPK2, PCTP, OPRL1, FDX1, POLA2, CD4, DNM1L, RUNX3, GPSM2, FAIM2, MCTP1, KCNJ4, FMOD, HLA-DQB1, SLC17A5, CITED4, SLC25A36, SSRP1,
GPC4, DAAM1, MUC4, PRMT2, CASP8AP2, EWSR1, PTGES2, HIF3A, TRERF1, ONECUT1, LIMK1, ATOX1, GALT, DGKA, NDUFB8, RBM33, SP5, DOCK4, P2RY6, PLEKHO1, ACP2, RFWD3, OPLAH, PGLYRP1, PACSIN2,
COL13A1, TNFRSF9, EPB41L1, PACRG, ELAC2, BCL9, RGS7, SLC38A9, COPS2, FBH1, LYL1, RABAC1, HOXD3, PGS1, ESYT1, DKK4, FBXL3, ABHD17A, MEPCE, CTNS, HSPB9, PRPF6, EIF3D, TOMM7, EIF3M,
EIF3F, CENPO, CYP4A22, SPAG1, ACY3, TUBG2, ABI3BP, S100A2, SGTB, MCOLN3, HMGN5, ETNK2, SFMBT2, GMFG, SENP5, SNX3, PQBP1, LUC7L2, G3BP2, SMAP1, UCK1, IFI27L1, FGFRL1, MRPL3, COG6,
SEMA3F, CREB3L4, OVOL1, RBM4B, PPP1R16B, ABHD15, TAF13, DPP6, NDUFB11, VGLL4, ZIC2, FKBPL, ARVCF, MEGF10, PECR, NOTCH3, H6PD, PLD2, CCL19, DHRS2, RPS3A, ARPC1B, PTH1R, BEX2, PPT1

Link: http://ctdbase.org/detail.go?type=disease&acc=MESH:D003072
